cervicitis
Homo sapiens, Harmonizome dataset DISEASES Text-mining Gene-Disease Association Evidence Scores

Set type: disease
Association: gene-disease associations from automated text-mining of biomedical literature
Measurement: association by text-mining

Genes (97):
- CD79A (CD79a molecule)
- FLNA (filamin A)
- RENBP (renin binding protein)
- ACSM2A (acyl-CoA synthetase medium chain family member 2A)
- TNNT1 (troponin T1, slow skeletal type)
- GP6 (glycoprotein VI platelet)
- CDKN2A (cyclin dependent kinase inhibitor 2A)
- IRAK2 (interleukin 1 receptor associated kinase 2)
- GP5 (glycoprotein V platelet)
- CNN1 (calponin 1)
- DRAM1 (DNA damage regulated autophagy modulator 1)
- AQP3 (aquaporin 3 (Gill blood group))
- SERPINA9 (serpin family A member 9)
- CD4 (CD4 molecule)
- DEFA5 (defensin alpha 5)
- CXCL8 (C-X-C motif chemokine ligand 8)
- MAPK10 (mitogen-activated protein kinase 10)
- AQP1 (aquaporin 1 (Colton blood group))
- POLB (DNA polymerase beta)
- AQP8 (aquaporin 8)
- CSPG5 (chondroitin sulfate proteoglycan 5)
- ATAD2 (ATPase family AAA domain containing 2)
- LTF (lactotransferrin)
- TAGLN (transgelin)
- PIWIL1 (piwi like RNA-mediated gene silencing 1)
- ALLC (allantoicase)
- TP53 (tumor protein p53)
- HSP90AB1 (heat shock protein 90 alpha family class B member 1)
- TLR2 (toll like receptor 2)
- CSTA (cystatin A)
- SLC16A4 (solute carrier family 16 member 4)
- SZRD1 (SUZ RNA binding domain containing 1)
- PPP1R14A (protein phosphatase 1 regulatory inhibitor subunit 14A)
- SLC16A3 (solute carrier family 16 member 3)
- BIRC5 (baculoviral IAP repeat containing 5)
- EHF (ETS homologous factor)
- LXN (latexin)
- THEM4 (thioesterase superfamily member 4)
- YME1L1 (YME1 like 1 ATPase)
- KLK8 (kallikrein related peptidase 8)
- PHB2 (prohibitin 2)
- HLA-C (major histocompatibility complex, class I, C)
- AKAP13 (A-kinase anchoring protein 13)
- STAT2 (signal transducer and activator of transcription 2)
- CD83 (CD83 molecule)
- IL1B (interleukin 1 beta)
- KLK7 (kallikrein related peptidase 7)
- OR10K1 (olfactory receptor family 10 subfamily K member 1)
- MARK2 (microtubule affinity regulating kinase 2)
- DAP (death associated protein)
- AK6 (adenylate kinase 6)
- TLR6 (toll like receptor 6)
- VEGFC (vascular endothelial growth factor C)
- LORICRIN (loricrin cornified envelope precursor protein)
- HSPA4 (heat shock protein family A (Hsp70) member 4)
- CD86 (CD86 molecule)
- IL1A (interleukin 1 alpha)
- TNC (tenascin C)
- PADI4 (peptidyl arginine deiminase 4)
- HRAS (HRas proto-oncogene, GTPase)
- PEBP1 (phosphatidylethanolamine binding protein 1)
- YBX1 (Y-box binding protein 1)
- NME1-NME2 (NME1-NME2 readthrough)
- CANX (calnexin)
- TLR4 (toll like receptor 4)
- IL6 (interleukin 6)
- MCM7 (minichromosome maintenance complex component 7)
- HSPD1 (heat shock protein family D (Hsp60) member 1)
- CCNE1 (cyclin E1)
- NME2 (NME/NM23 nucleoside diphosphate kinase 2)
- TLR1 (toll like receptor 1)
- LY96 (lymphocyte antigen 96)
- CXCL5 (C-X-C motif chemokine ligand 5)
- CXCR1 (C-X-C motif chemokine receptor 1)
- SLC5A7 (solute carrier family 5 member 7)
- CCL4 (C-C motif chemokine ligand 4)
- CXCL1 (C-X-C motif chemokine ligand 1)
- CD276 (CD276 molecule)
- CCL5 (C-C motif chemokine ligand 5)
- CD68 (CD68 molecule)
- CCL2 (C-C motif chemokine ligand 2)
- CXCL10 (C-X-C motif chemokine ligand 10)
- BSG (basigin (Ok blood group))
- CA2 (carbonic anhydrase 2)
- S100A9 (S100 calcium binding protein A9)
- FUS (FUS DNA/RNA binding protein)
- TNF (tumor necrosis factor)
- MKI67 (marker of proliferation Ki-67)
- SMAD2 (SMAD family member 2)
- PKM (pyruvate kinase M1/2)
- HMGB1 (high mobility group box 1)
- CBS (cystathionine beta-synthase)
- TLR9 (toll like receptor 9)
- AGER (advanced glycosylation end-product specific receptor)
- EIF2AK3 (eukaryotic translation initiation factor 2 alpha kinase 3)
- SLC2A1 (solute carrier family 2 member 1)
- ACTB (actin beta)
